Organism: Homo sapiens
Source: Harmonizome dataset GO Biological Process Annotations 2025
Set type: biological process
Association: gene-biological process associations from curated gene annotations
Measurement: association by literature curation

Genes (39):
- AZGP1 (alpha-2-glycoprotein 1, zinc-binding)
- BPNT1 (3'(2'), 5'-bisphosphate nucleotidase 1)
- CA6 (carbonic anhydrase 6)
- CALHM1 (calcium homeostasis modulator 1)
- CST1 (cystatin SN)
- CST2 (cystatin SA)
- CST4 (cystatin S)
- GNAT2 (G protein subunit alpha transducin 2)
- LPO (lactoperoxidase)
- PIGR (polymeric immunoglobulin receptor)
- RTP1 (receptor transporter protein 1)
- RTP2 (receptor transporter protein 2)
- RTP3 (receptor transporter protein 3)
- RTP4 (receptor transporter protein 4)
- RTP5 (receptor transporter protein 5 (putative))
- TAS2R1 (taste 2 receptor member 1)
- TAS2R10 (taste 2 receptor member 10)
- TAS2R13 (taste 2 receptor member 13)
- TAS2R14 (taste 2 receptor member 14)
- TAS2R16 (taste 2 receptor member 16)
- TAS2R19 (taste 2 receptor member 19)
- TAS2R3 (taste 2 receptor member 3)
- TAS2R30 (taste 2 receptor member 30)
- TAS2R31 (taste 2 receptor member 31)
- TAS2R38 (taste 2 receptor member 38)
- TAS2R39 (taste 2 receptor member 39)
- TAS2R4 (taste 2 receptor member 4)
- TAS2R40 (taste 2 receptor member 40)
- TAS2R41 (taste 2 receptor member 41)
- TAS2R42 (taste 2 receptor member 42)
- TAS2R43 (taste 2 receptor member 43)
- TAS2R45 (taste 2 receptor member 45)
- TAS2R46 (taste 2 receptor member 46)
- TAS2R5 (taste 2 receptor member 5)
- TAS2R50 (taste 2 receptor member 50)
- TAS2R60 (taste 2 receptor member 60)
- TAS2R7 (taste 2 receptor member 7)
- TAS2R8 (taste 2 receptor member 8)
- TAS2R9 (taste 2 receptor member 9)

Gene list: sensory perception of bitter taste
The series of events required to receive a bitter taste stimulus, convert it to a molecular signal, and recognize and characterize the signal. This is a neurological process. (Gene Ontology, GO_0050913)
Link: http://amigo.geneontology.org/amigo/term/GO:0050913
